Organism: Sus scrofa
Source: Gene Ontology annotations
Aspect: biological process
Evidence codes: IBA biological aspect of ancestor

Genes annotated directly (1):
- RAD51C (RAD51 paralog C): involved in, IBA

GO term: meiotic DNA recombinase assembly
During meiosis, the aggregation, arrangement and bonding together of strand exchange proteins (recombinases) to form higher order oligomers on single-stranded DNA.
Identifier: GO:0000707
Parent terms: is a DNA recombinase assembly; is a meiosis I cell cycle process
